Organism: Rattus norvegicus
Source: Rat Genome Database disease ontology annotations
Evidence codes: ISO sequence orthology

Genes annotated directly (1):
- Pecam1 (platelet and endothelial cell adhesion molecule 1): treatment, ISO PMID:20538980

Further genes annotated to more specific terms (66):
Il2 Tnfaip6 Dll4 Agtr1a Aoc3 Il1rn Serpine1 Stat3 Loxl1 Sod1 Serpinf1 Il18 Ptch1 Flt1 Eln Pparg Itgav Htra1 Igf1r Tlr2 Mtor Bmp4 Tyr Kdr Fgf2
Ndp Ccr2 Vegfa Adipoq Cfb F7 Crp Epha2 Vegfb Tymp Mmp2 Mmp13 C5 Hif1a Nf1 Nrl Lep Ddr2 Jam3 Cfh Il10 Icam1 Agt RT1-CE13 Il17a
Mmp9 Fas Ccr3 Cx3cr1 Muc4 Smo Cth Ccr5 Cd36 Ctcf Gli1 Ikbkb Lrp1 C2 Hgf Ccl2

Disease: Ocular Neovascularization
Formation of new blood vessels invading the cornea, the retina, or the choroid.
Identifier: DOID:9002493
Synonyms: neovascularization within the eye
Parent terms: is a eye disease; is a Neovascularization, Pathologic
Child terms with annotated genes: corneal neovascularization (21); Choroidal Neovascularization (46); Retinal Neovascularization (16)
